Organism: Mus musculus
Source: Alliance of Genome Resources curated wild-type expression
Aspect: anatomical structure

Genes expressed here (7):
- Omp (olfactory marker protein): (TS28, immunohistochemistry) PMID:10423398
- Slc24a1 (solute carrier family 24 (sodium/potassium/calcium exchanger), member 1): (TS28, RNA in situ) PMID:17311327
- Slc24a2 (solute carrier family 24 (sodium/potassium/calcium exchanger), member 2): (TS28, RNA in situ) PMID:17311327
- Slc24a3 (solute carrier family 24 (sodium/potassium/calcium exchanger), member 3): (TS28, RNA in situ) PMID:17311327
- Slc8a1 (solute carrier family 8 (sodium/calcium exchanger), member 1): (TS28, RNA in situ) PMID:17311327
- Slc8a2 (solute carrier family 8 (sodium/calcium exchanger), member 2): (TS28, RNA in situ) PMID:17311327
- Slc8a3 (solute carrier family 8 (sodium/calcium exchanger), member 3): (TS28, RNA in situ) PMID:17311327

Structure: vomer bone
Identifier: EMAPA:37028
Parent terms: is a viscerocranium bone
